# HOXC9 human tf ARCHS4 coexpression

Organism: Homo sapiens
Source: Enrichr library ARCHS4 TFs Coexp
Set type: genes whose expression correlates most with the named gene across public RNA-seq samples
Resource: http://amp.pharm.mssm.edu/archs4

Genes (299):
VDAC1P4 RNF187 CDC34 ZNF711 FOXC1 ZNF578 NFIC ZNF324 SNTA1 SRRT HMX1 RPL22 SAYSD1 MYLK2 ANKRD23 AKT1S1 NDUFB10 HMG20B ZNF503 SIX1 CTU1 HDAC7 NCLN UBE2M HINT2
MBD3 MAP2K4P1 NPFF MACROD1 KCNJ12 ADRA2C ISYNA1 TRAP1 HOXD3 NAXE RP11-546B8.6 NOL7 PRDM13 GADD45GIP1 C9orf40 LBX1 PRAC2 MAB21L2 NPEPL1 HOXD13 TMEM201 SLC25A1 TUFM TMEM250 NAA10
MAZ GCC1 SSBP1 PIN4 TEAD4 HOXB8 WDR5 PCGF2 RNF40 SYPL2 MT-ATP6 YBX3 TBX1 TRMT2A ZNF219 VSTM2B UBL4A ZNF598 SAC3D1 HOXD11 TMEM52 SMCO1 TNNT1 ENTR1 ZNF768
NDUFAB1 HOXD8 RPL14P1 SLC4A1 MRPS12 ISL2 MRPS16 CCDC106 SGCA CEMP1 IRX6 RP11-166B14.1 BOP1 POLRMT PDAP1 CDT1 RPL30P11 DHRS7C EPHB3 ENDOG STAC3 RPL36A TFAP2A HOXA5 PSMD8
DDX56 ADCK2 TMOD4 CENPW AC005086.1 MRTO4 DCXR AP004290.1 HOXC5 EDF1 HOXB7 SHMT2 NEFM NDUFB9 CEP170B HOXA4 CDKN2A NKX2-5 FHL3 GNL2 PKMYT1 FZD9 GOLT1A NACA4P TSHZ1
JMJD8 TCEA3 TACR1 PES1 KLHL38 ATAD3A KCNQ4 EMD HOXD10 SENP3 EEF1DP7 PLPP7 HOXB9 NDUFS6 HOXD9 HOXC13 EMILIN3 POPDC3 GYS1 PUSL1 MAPK12 SLC25A10 MRPS34 B4GALT2 H2AX
PSMG1 AC002056.3 CHCHD10 UBE2S AC010980.2 PA2G4 KLHL17 MRPL40 DUSP26 SAMD11 PRELID1 MTA1 TIMM50 POLR3H HSPE1P4 CHCHD2 NT5C3B GALR2 PWP2 LRRC61 PTGES2 RANBP1 SKOR1 SNAPC4 DDX54
TSR3 SHARPIN TMLHE PPAN CCDC86 PPP1R14B GATD3 FBP2 TMEM132E LRRC20 MRPL12 RAC3 MYBPC2 CAPN15 AURKAIP1 RTN2 CDK16 DGCR5 RAD23A NDUFA1 IQGAP3 TRIP6 RP6-24A23.6 ADCYAP1 PRKAG3
MNX1 PHKA1 MTX1 FBXL22 MDH2 PRR22 P2RY11 FEM1A HOXB5 WDR18 PACSIN3 DUSP13B COQ8A ACTA1 ZBTB46 HOXC10 LRP3 PERM1 CCHCR1 COX6A2 SLC25A11 PA2G4P3 SLC26A1 PROSER2 LRRC14B
SEMA6C SPOUT1 MYBBP1A ZMYND19 VGLL2 MSI1 SLIRP AC009336.19 ZNF703 HOXA9 ASB10 ART1 RRP1 HOXC11 CTDNEP1 MEA1 RPL27 DMPK APBA2 SYDE1 MRPL51 DPH2 ZNF787 SCML1 NME2
SLC29A2 PTDSS2 PDCD2 PGP ECI1 SAPCD2 CLUH PRPF19 NOC2L TGFBR3L MZT2B HOXC8 FDX2 RP11-425L10.1 INO80E SLC33A2 MYPOP POLD2 HOXB6 FXR2 HOXA10 STRA13 RP11-291L22.9 REXO4 RPL18A
IRAK1 DUS1L RP11-161H23.8 RP11-277B15.1 PRMT7 LHB RMND5B ZEB1 RP11-421N8.1 STUB1 RAB5C SMO NDUFAF3 UNCX TNNC2 CORO6 HOXA11 SRM DVL1 NENF HOXC4 SNF8 MYADML2 FAM43B
